# abnormal posterior primitive streak morphology

Organism: Mus musculus
Source: Mouse Genome Informatics, Mammalian Phenotype annotations of single-gene genotypes

any structural anomaly of the posterior region of the vertebrate primitive streak which gives rise to the extraembryonic mesoderm

Genes whose perturbation gives this phenotype (5):
- Bmp4 (bone morphogenetic protein 4): Bmp4<tm1Blh>/Bmp4<tm1Blh> PMID:12361961
- Fgfr1 (fibroblast growth factor receptor 1): Fgfr1<tm1Jrt>/Fgfr1<tm1Jrt> PMID:8001822
- Foxf1 (forkhead box F1): Foxf1<tm1Pca>/Foxf1<tm1Pca> PMID:11124112
- T (brachyury, T-box transcription factor T): T<Wis>/T<Wis> PMID:8293872
- Yap1 (yes-associated protein 1): Yap1<tm1Smil>/Yap1<tm1Smil> PMID:16354681

Identifier: MP:0012740
Parent terms: is a abnormal primitive streak morphology
